Organism: Rattus norvegicus
Source: Alliance of Genome Resources disease annotations
Evidence codes: IEA electronic annotation

Associated genes (1):
- Grin1 (glutamate ionotropic receptor NMDA type subunit 1): implicated via orthology, IEA based on GRIN1 (Hsa)

Disease: autosomal dominant neurodevelopmental disorder with or without hyperkinetic movements and seizures
An autosomal dominant intellectual developmental disorder characterized by profound developmental delay, severe intellectual disability with absent speech, muscular hypotonia, and a hyperkinetic movement disorder that has material basis in an autosomal dominant mutation of the GRIN1 gene on chromosome 9q34.3.
Identifier: DOID:0070038
Synonyms: autosomal dominant intellectual developmental disorder 8; autosomal dominant mental retardation 8; autosomal dominant non-syndromic intellectual disability 8; GRIN1-related disorder; MRD8; NDHMSD
Parent terms: is a autosomal dominant intellectual developmental disorder
